Disease: Sinoatrial Block
Species: Homo sapiens
Database: Rat Genome Database disease ontology annotations
Description: Disturbance in the atrial activation that is caused by transient failure of impulse conduction from the SINOATRIAL NODE to the HEART ATRIA. It is characterized by a delayed in heartbeat and pauses between P waves in an ELECTROCARDIOGRAM.
Identifier: DOID:9003846
Synonyms: Sinoatrial Blocks; Sinoatrial Exit Block; Sinoatrial Exit Blocks
Parent terms: is a Heart Block
Evidence codes: EXP inferred from experiment; ISO sequence orthology

Genes annotated directly (2):
- KL (klotho): ISO PMID:15037532
- LMNA (lamin A/C): EXP from CTD PMID:15996213
